Organism: Caenorhabditis elegans
Source: WormEnrichr library GO Biological Process 2018
Set type: genes annotated to a Gene Ontology biological process

Genes (9):
C14E2.4, C17G10.1, dpy-18, egl-9, pdi-2, phy-2, phy-3, phy-4, Y43F8B.19

Gene list: peptidyl-proline hydroxylation (GO:0019511)
